adult t-cell leukemia
Homo sapiens, Harmonizome dataset DISEASES Text-mining Gene-Disease Association Evidence Scores

A T-cell leukemia that results_in abnormal increase of lymphocytes, derives_from T-cells, has_material_basis_in Human T-lymphotropic virus 1, which is transmitted_by sexual contact, transmitted_by contaminated needles used by intravenous-drug users, and transmitted_by breast feeding. The infection results_in_formation_of skin lesions. (Human Disease Ontology, DOID_0050523)

Set type: disease
Association: gene-disease associations from automated text-mining of biomedical literature
Measurement: association by text-mining

Genes (258):
HBZ IL2RA CNTN2 CD4 IL2 TXN ATL2 JUND SERPINH1 PTHLH CREB1 CENPV PLVAP CD7 NFKBIA TP53 FOXP3 REL CD5 CCR5 CCND2 GZMM CREBBP TARS1 CD2
TRAC IRF4 ZNF282 LORICRIN JUNB BIRC5 OAT XIAP BCL2L1 ERVW-1 JAK3 JUN KCNG1 RELA PSME3IP1 CDKN2A BCL3 TCL1A NOG XPO1 USP10 ADAM21 CD86 CCL22 TRIO
CADM1 ICAM1 FUT7 BIRC3 NDUFB1 ATN1 TNFRSF8 IL2RB CDKN1A IL1A FOS SPOCK3 CCL3L1 CD52 FCSK USP20 BCL11B NABP1 LCK GNPDA1 CDK6 HLA-A HLA-C NSG2 IDH2
TFRC CDK4 RASA2 MTAP CCL3 ALK PTH ADA FOXN2 B2M CD3D SH2D1A CXCR3 NFKBIB KAT2B CSF2 TSC22D1 NCAM1 BIRC2 IFNA1 MIR130B INPP5D BTK RPS25 CCL27
REXO4 CD80 PANX3 PDCD11 LIMD2 CCR7 ZNF10 IDH1 MED10 FUT4 AKT1 RPL8 MUM1 LTV1 IL1B TGFB1 BAX CDC23 MVP CCDC88C TNF MIR31 B4GALNT1 CREM IL9R
CD38 RAB5B DNTT SEZ6L2 GTF2B CD8B IL4 CCL17 IL15 CDK2 ST8SIA6 STRBP TADA1 HDAC1 MIR223 MSH3 FASLG RELB LTA TNFSF11 TXNIP CCR6 STAT3 FOSL1 CHPF
CD34 PPM1D CD58 PDLIM7 RYBP TAX1BP1 CCND1 MYB B3GAT1 CASP3 TIA1 CDKN2D ACP1 IL6 CRADD CD33 BCL2 SELE MAFB PNP CD19 NAV3 TNFRSF18 CASP8 REXO2
LYN SELL PRDX5 ASXL2 MDM2 RANBP1 SOX4 TERT PATJ RNASET2 HNRNPH1 DYNLT1 CD44 ANK1 IL9 NFYB CCNB1 E2F4 ST8SIA1 PANX2 NFKBIE GZMB TSPAN1 CCR8 CD69
UPF1 IL5 CCL21 TNFRSF11B ZEB1 IL17RB MADCAM1 STAC RAG1 HLA-B PARP1 MTA1 STK25 TNFSF10 MTOR CNTN3 CD27 PIN1 SMAD3 ICOS HSP90AA1 PTH1R ETS1 PTTG1 MKNK1
TNFSF4 POLR2A PTPRC TNFRSF9 NFAT5 ITGA4 EIF2AK2 FBXW7 FXYD5 SOCS1 DAP NFYA CHL1 CAV1 ITGAM TIGAR HDAC9 CD79A CCND3 RGS1 ID2 JAK1 PTMS TAL1 TSPAN7
ATP6AP1 CDC27 SRF UBE2N TPR PDE3B NPRL3 HDAC7
